# gamma-glutamylaminecyclotransferase activity

Organism: Drosophila melanogaster
Source: Gene Ontology annotations
Aspect: molecular function
Evidence codes: IEA electronic annotation; ISS sequence or structural similarity

Catalysis of the reaction: epsilon-(L-gamma-glutamyl)-L-lysine = L-lysine + 5-oxo-L-proline.

Genes annotated directly (2):
- CG2811 (uncharacterized protein): enables, IEA; ISS
- Tina-1 (Troponin C-akin-1): enables, IEA; ISS

Identifier: GO:0061929
Parent terms: is a amidine-lyase activity
